autosomal recessive nonsyndromic deafness 48
Drosophila melanogaster, Alliance of Genome Resources disease annotations

An autosomal recessive nonsyndromic deafness that has material basis in mutation in the CIB2 gene on chromosome 15q25.

Identifier: DOID:0110505
Synonyms: autosomal recessive deafness 48; AUTOSOMAL RECESSIVE NONSYNDROMIC HEARING LOSS 48; DFNB48
Parent terms: is a autosomal recessive nonsyndromic deafness
Evidence codes: IEA electronic annotation

Associated genes (1):
- Cib2 (Calcium and integrin binding family member 2): implicated via orthology, IEA based on CIB2 (Hsa), Cib2 (Mmu)
